# abnormal cellular extravasation

Organism: Mus musculus
Source: Mouse Genome Informatics, Mammalian Phenotype annotations of single-gene genotypes

any anomaly in the migration of leukocytes from the blood vessels into the surrounding tissue

Genes whose perturbation gives this phenotype (32):
- Adora2b (adenosine A2b receptor): Adora2b<tm1Till>/Adora2b<tm1Till> PMID:17200408
- Aoc3 (amine oxidase, copper containing 3): Aoc3<tm1Salm>/Aoc3<tm1Salm> PMID:15664163
- Arhgap25 (Rho GTPase activating protein 25): Arhgap25<tm1a(KOMP)Wtsi>/Arhgap25<tm1a(KOMP)Wtsi> PMID:27566826
- Ccr1 (C-C motif chemokine receptor 1): Ccr1<tm1Gao>/Ccr1<tm1Gao> PMID:16275892
- Ccr2 (C-C motif chemokine receptor 2): Ccr2<tm1Blck>/Ccr2<tm1Blck> PMID:16275892
- Ccr5 (C-C motif chemokine receptor 5): Ccr5<tm1Blck>/Ccr5<tm1Blck> PMID:16275892
- Cd82 (CD82 antigen): Cd82<tm1Kjbr>/Cd82<tm1Kjbr> PMID:35754722
- Cd99l2 (CD99 antigen-like 2): Cd99l2<tm1.2Dvst>/Cd99l2<tm1.2Dvst> PMID:23293350
- Cdh5 (cadherin 5): Cdh5<tm3(Cdh5/Ctnna1)Dvst>/Cdh5<tm3(Cdh5/Ctnna1)Dvst> PMID:21857650; Cdh5<tm4(Cdh5/Fkbp,Ptprb/Mtor*)Dvst>/Cdh5<tm4(Cdh5/Fkbp,Ptprb/Mtor*)Dvst> PMID:22025303; Cdh5<tm5Dvst>/Cdh5<tm5Dvst> PMID:24487320; 1 more
- Cttn (cortactin): Cttn<tm1.2Dvst>/Cttn<tm1.2Dvst> PMID:21788407
- Cxcr3 (C-X-C motif chemokine receptor 3): Cxcr3<tm1Wwh>/Cxcr3<tm1Wwh> PMID:15152045; Cxcr3<tm1Wwh>/Y PMID:15718500
- Cytip (cytohesin 1 interacting protein): Cytip<tm1Tes>/Cytip<tm1Tes> PMID:16809763
- Dock8 (dedicator of cytokinesis 8): Dock8<pri>/Dock8<pri> PMID:28028151
- Edil3 (EGF-like repeats and discoidin I-like domains 3): Edil3<tm1Tq>/Edil3<tm1Tq> PMID:19008446
- Esam (endothelial cell-specific adhesion molecule): Esam<tm1Dvst>/Esam<tm1Dvst> PMID:16818677
- Esm1 (endothelial cell-specific molecule 1): Esm1<tm1.1Rha>/Esm1<tm1.1Rha> PMID:25057127
- F3 (coagulation factor III, tissue factor): F3<tm1.1Dwr>/F3<tm1.1Dwr> PMID:15215187
- Glg1 (golgi apparatus protein 1): Glg1<Gt(RST092)Byg>/Glg1<+> PMID:22939356
- Gnai2 (G protein subunit alpha i2): Gnai2<tm1Lbi>/Gnai2<tm1Lbi> PMID:17360531
- Icam1 (intercellular adhesion molecule 1): Icam1<tm1Bay>/Icam1<tm1Bay> PMID:8104338; Icam1<tm1Bay>/Icam1<tm1Bay> PMID:9636189
- Itga4 (integrin alpha 4): Itga4<tm1Mshi>/Itga4<tm1Mshi> PMID:18809756
- Itgal (integrin alpha L): Itgal<tm1Bll>/Itgal<tm1Bll> PMID:10528208; Itgal<tm1Hlz>/Itgal<tm1Hlz> PMID:15955836; Itgal<tm1Bll>/Itgal<tm1Bll> PMID:19008446
- Itgam (integrin alpha M): Itgam<tm1Bll>/Itgam<tm1Bll> PMID:10528208
- Lilrb4a (leukocyte immunoglobulin-like receptor, subfamily B, member 4A): Lilrb4a<tm1Eol>/Lilrb4a<tm1Eol> PMID:17761953
- Lpar4 (lysophosphatidic acid receptor 4): Lpar4<tm1Sati>/Y PMID:26714589; Lpar4<tm1Sati>/Lpar4<tm1Sati> PMID:26714589; Lpar4<tm1Sati>/Lpar4<+> PMID:26714589
- Lpar6 (lysophosphatidic acid receptor 6): Lpar6<tm1.1Sati>/Lpar6<tm1.1Sati> PMID:26714589
- Lrch1 (leucine-rich repeats and calponin homology (CH) domain containing 1): Lrch1<em1Hwa>/Lrch1<em1Hwa> PMID:28028151
- Lsp1 (lymphocyte specific 1): Lsp1<tm1Jejb>/Lsp1<tm1Jejb> PMID:15684321
- S100a9 (S100 calcium binding protein A9 (calgranulin B)): S100a9<tm1Nck>/S100a9<tm1Nck> PMID:12529407
- Sell (selectin, lymphocyte): Sell<tm1Tft>/Sell<tm1Tft> PMID:7534203; Sell<tm1Tft>/Sell<tm1Tft> PMID:11120848; Sell<tm1Tft>/Sell<tm1Tft> PMID:9636189
- Tlr2 (toll-like receptor 2): Tlr2<tm1Kir>/Tlr2<tm1Kir> PMID:20708624
- Vim (vimentin): Vim<tm1Cba>/Vim<tm1Cba> PMID:16429129

Further genes annotated to more specific terms (22):
Cd44, Gcnt1, Fas, Fut7, B4gat1, Itgb7, Ifng, St3gal6, Chst4, Nos1, Nos3, Slc35c1, Fut4, Selplg, Ifngr2, St3gal4, Bmal1, Galnt1, Sele, Adam17, F2rl1, Selp

Identifier: MP:0009858
Synonyms: abnormal extravasation; abnormal immune cell cellular extravasation; abnormal transendothelial leucocyte migration; abnormal transendothelial leukocyte migration
Parent terms: is a abnormal leukocyte migration
Child terms with annotated genes: abnormal leukocyte tethering or rolling (33); abnormal diapedesis (3)
